Organism: Caenorhabditis elegans
Source: WormEnrichr library GO Biological Process AutoRIF Predicted zscore
Set type: genes predicted for the term from their co-expression with genes already linked to it

Genes (200):
abi-1, aka-1, ani-1, ari-1.4, athp-1, C08F8.3, C16C8.12, C27C12.3, C27D9.1, C49F5.6, C50B6.3, C50E3.5, C50F2.2, cbd-1, cdc-25.1, cdc-48.1, cec-10, ced-3, cey-2, cey-3, cgh-1, chl-1, clk-2, cpb-3, cpg-1,
cye-1, D1044.6, daf-18, deps-1, dgtr-1, dna-2, drp-1, duo-1, duo-3, ect-2, egg-1, egg-2, egg-3, egg-6, ent-5, F02E8.4, F19B10.5, F23D12.2, F26G1.1, F31F6.1, F31F6.2, F31F6.3, F33E11.3, F41G3.6, F45F2.10,
F46B6.5, F52B5.2, F54E12.2, F55A12.5, F56C9.6, fsn-1, gla-3, gld-3, gldi-5, gln-5, glp-1, gon-14, gon-4, gpd-1, gsox-1, gyg-2, H04D03.2, H31G24.3, har-2, hcp-1, him-1, hira-1, hop-1, hpo-40, hrde-1,
hsr-9, icp-1, ifet-1, ima-1, ima-2, ints-2, inx-22, isw-1, K09E3.7, K11H3.4, K12D12.5, kin-4, klc-1, klp-19, let-99, lex-1, lotr-1, marc-3, mbtr-1, mcm-2, meg-1, meg-2, meg-4, memi-1, memi-2,
memi-3, mes-1, mex-1, mex-5, mex-6, mip-1, mip-2, mre-11, mrp-4, msh-6, mut-7, nasp-2, nefr-1, nemp-1, nmy-2, nos-1, npp-10, npp-14, npp-9, ntl-2.2, oma-2, oops-1, orc-1, orc-4, par-3,
parp-1, pash-1, pgap-1, picc-1, plk-1, pold-1, pole-1, pqn-59, ptr-2, puf-11, puf-3, puf-5, puf-6, puf-7, puf-8, pup-2, R04D3.3, R06C7.2, R07B7.2, R119.1, rad-54.L, rcor-1, rev-3, rga-3, rme-2,
rmh-1, rnp-8, rtel-1, samp-1, scc-1, sep-1, smc-6, snpc-1.2, snpc-4, spd-2, spn-4, sqv-5, srgp-1, sumv-1, sun-1, syp-5, T05F1.2, T07C4.3, T13F2.6, T22D1.5, T24D1.2, T24D1.3, tbc-2, tbcd-1, tcab-1,
tdpt-1, tim-1, trcs-1, trcs-2, uba-1, ubxn-6, ufd-3, usip-1, W03C9.2, W05F2.6, W06B4.1, wago-1, wago-4, wdr-5.3, wee-1.3, xnd-1, xpf-1, Y43E12A.3, Y57A10A.31, zif-1, zipt-7.1, ztf-20, zwl-1, zyg-11, zyg-9

Gene list: regulation of meiotic cell cycle (GO:0051445)
